Organism: Mus musculus
Source: Enrichr library MGI Mammalian Phenotype Level 4 2024
Set type: genes associated with a phenotype
Resource: http://www.informatics.jax.org/

Genes (12):
- Sftpd (surfactant associated protein D)
- Npc1 (NPC intracellular cholesterol transporter 1)
- Adgrf5 (adhesion G protein-coupled receptor F5)
- Cftr (CF transmembrane conductance regulator)
- Cmklr1 (chemerin chemokine-like receptor 1)
- Hoxa5 (homeobox A5)
- Hck (Hck proto-oncogene, Src family tyrosine kinase)
- Lipa (lipase A, lysosomal acid type)
- Csf2 (colony stimulating factor 2 (granulocyte-macrophage))
- Csf2ra (colony stimulating factor 2 receptor, alpha, low-affinity (granulocyte-macrophage))
- Npc2 (NPC intracellular cholesterol transporter 2)
- Lyz1 (lysozyme 1)

Gene set: Abnormal Alveolar Macrophage Morphology MP:0008245
